Set: absent facial hair
Species: Homo sapiens
Database: Harmonizome dataset HPO Gene-Disease Associations
Description: Absence of facial hair. (Human Phenotype Ontology, HP_0002550)
Link: http://compbio.charite.de/hpoweb/showterm?id=HP:0002550
Set type: phenotype
Association: gene-phenotype associations by mapping disease genes to disease phenotypes
Measurement: association by data aggregation

Genes (14):
AR, BRAF, FRAS1, FREM2, GJB2, GRIP1, KRT85, MBTPS2, PHGDH, RIPK4, SOX18, TP63, TWIST2, ZBTB20
